ZNF534 (Homo sapiens): relations recorded in curated interaction databases

ZNF534 interacts with AGAP1 (IntAct/BioGRID) [PMID 32296183]; C1QC (IntAct/BioGRID) [PMID 32296183]; WDR83OS (IntAct/BioGRID) [PMID 32296183].